# Lhermitte-Duclos disease

Organism: Homo sapiens
Source: Enrichr library DisGeNET
Set type: genes associated with a disease
Resource: https://www.disgenet.org

Genes (15):
- COL9A2 (collagen type IX alpha 2 chain)
- TSLP (thymic stromal lymphopoietin)
- FGFR2 (fibroblast growth factor receptor 2)
- PTEN (phosphatase and tensin homolog)
- MMP13 (matrix metallopeptidase 13)
- ASPN (asporin)
- AKT1 (AKT serine/threonine kinase 1)
- CHST3 (carbohydrate sulfotransferase 3)
- FGFR1 (fibroblast growth factor receptor 1)
- GDF5 (growth differentiation factor 5)
- MIR100 (microRNA 100)
- MTOR (mechanistic target of rapamycin kinase)
- HIF1A (hypoxia inducible factor 1 subunit alpha)
- PRKN (parkin RBR E3 ubiquitin protein ligase)
- FGFR3 (fibroblast growth factor receptor 3)
